# Microlissencephaly

Organism: Homo sapiens
Source: Harmonizome dataset DISEASES Text-mining Gene-Disease Association Evidence Scores 2025
Set type: disease
Association: gene-disease associations from automated text-mining of biomedical literature
Measurement: association by text-mining

Genes (137):
NDE1, TUBA1A, TUBB2B, KATNB1, TUBG1, WDR62, NDEL1, TUBA8, TUBB3, TUBB4A, TUBB2A, PAFAH1B1, ASPM, STIL, WDR81, TUBB6, TUBB, KIF5C, CDK5RAP2, RELN, DYNC1H1, MCPH1, CEP63, ADGRG1, KATNA1,
CEP152, PCNT, KATNAL1, TMX2, KATNBL1, VLDLR, CEP135, KIF2A, KATNAL2, CDK5, CEP85L, CNTLN, ACTG1, ARFGEF2, DISC1, RTTN, ZNF335, RXYLT1, YWHAE, ERMARD, DCX, CENPE, POMT1, POMGNT1, TBCD,
FKRP, KIF1A, POMT2, TUBB4B, KNL1, CIT, PPIL1, MPV17L, NUDC, MARF1, LAMB1, ZSWIM6, POC1A, ARL13A, EML1, EMX1, PHC1, WDPCP, CCDC141, TMTC3, EMC1, PNKP, ARL13B, EOMES, ARX,
TBR1, FKTN, INTU, DEPDC5, TANGO2, TRNP1, TXNDC15, ADGRL2, CRADD, TRAK1, MACF1, PRUNE1, NPRL3, SAXO1, KIF4A, FLNA, PAX6, TUB, NPRL2, TUBA4A, TUBGCP4, NRDC, OGDHL, DAG1, DCHS1,
PDXDC1, TBCCD1, DCLK2, KIF20B, FMN2, PHC3, TTLL2, CLIP1, ATAD3A, EXOSC3, FOXG1, KIF7, ABHD18, CDK5R2, BBS4, PLK4, BICD2, IFT88, WDR35, COQ8B, IFT172, GPSM2, TBCB, TUBGCP6, DNAL4,
FIGN, DCTN1, BCL11B, SPAST, WDR73, KIF14, C2CD3, TAOK2, HAUS8, PRKAB2, LRP8, TUBB8
